microRNA set: negative regulation of establishment of protein localization
Species: Homo sapiens
Database: miEAA, miRPathDB GO Biological process mature

microRNAs (3):
hsa-miR-452-5p, hsa-miR-34a-5p, hsa-miR-378a-3p
